Organism: Mus musculus
Source: miEAA, miRTarBase mature

microRNAs (1):
mmu-miR-26a-5p

microRNA set: Cpsf2
